Organism: Homo sapiens
Source: miEAA, miRPathDB GO Biological process mature

microRNAs (7):
hsa-miR-29b-3p, hsa-miR-6782-5p, hsa-miR-1-3p, hsa-miR-29c-3p, hsa-miR-149-5p, hsa-miR-126-3p, hsa-miR-29a-3p

microRNA set: regulation of substrate adhesion-dependent cell spreading
